Relations of Homo sapiens CTTN in curated interaction databases, through Pathway Commons (part 2 of 2)

CTTN interacts with MAP4 (IntAct) [PMID 28877994]; MAP4K5 (BioGRID) [PMID 32640226]; MAP7D2 (IntAct) [PMID 28877994]; MAPK1 (IntAct) [PMID 28877994]; MAPK14 (IntAct) [PMID 28877994]; MAPRE1 (BioGRID) [PMID 29162697]; MAPT (IntAct/BioGRID) [PMID 35063084, 36634849]; MARCKS (IntAct) [PMID 28877994]; MARCKSL1 (IntAct) [PMID 28877994]; MATR3 (IntAct/BioGRID) [PMID 28877994, 29884807]; MCM3 (IntAct) [PMID 28877994]; MCM5 (IntAct) [PMID 28877994]; MCM7 (IntAct) [PMID 23764002]; MDH1 (IntAct) [PMID 28877994]; MDH2 (IntAct) [PMID 28877994]; ME1 (BioGRID) [PMID 22863883]; MECP2 (BioGRID) [PMID 24981860]; MED4 (IntAct) [PMID 28877994]; MEPCE (BioGRID) [PMID 24981860]; MET (HPRD) [PMID 11439336]; METAP2 (BioGRID) [PMID 33961781]; METTL17 (BioGRID) [PMID 24981860]; MFAP1 (BioGRID) [PMID 24981860]; MFGE8 (IntAct) [PMID 28877994]; MICALL1 (IntAct) [PMID 28877994].
CTTN interacts with MISP (IntAct) [PMID 28877994]; MLH1 (IntAct/BioGRID) [PMID 26496610]; MOCOS (IntAct) [PMID 28877994]; MOV10 (IntAct) [PMID 28877994]; MPRIP (IntAct/BioGRID) [PMID 28877994, 35271311]; MSI2 (IntAct) [PMID 28877994]; MTSS1 (IntAct) [PMID 15688017]; MTUS1 (IntAct) [PMID 28877994]; MTUS2 (IntAct) [PMID 28877994]; MVP (IntAct) [PMID 28877994]; MYC (BioGRID) [PMID 35013218]; MYH9 (IntAct/BioGRID) [PMID 26496610, 28877994]; MYL12B (IntAct) [PMID 28877994]; MYL6 (IntAct) [PMID 28877994]; MYLK (IntAct/BioGRID/HPRD) [PMID 12408982, 25241761, 35831314]; MYO18A (IntAct/BioGRID) [PMID 26496610, 28877994]; MYO19 (IntAct/BioGRID) [PMID 26496610]; MYO1B (IntAct/BioGRID) [PMID 28877994, 35271311]; MYO1C (BioGRID) [PMID 35271311]; MYO1D (IntAct) [PMID 28877994]; MYO1E (BioGRID) [PMID 26344197]; MYO5A (BioGRID) [PMID 35271311]; MYO5C (IntAct/BioGRID) [PMID 26496610]; MYO6 (IntAct/BioGRID) [PMID 28877994, 35271311]; MYOF (IntAct) [PMID 28877994].
CTTN interacts with NAA40 (BioGRID) [PMID 33916271]; NACA (IntAct) [PMID 28877994]; NAGK (IntAct) [PMID 28877994]; NAP1L1 (IntAct) [PMID 28877994]; NAPA (IntAct) [PMID 28877994]; NAPG (IntAct) [PMID 28877994]; NCBP1 (IntAct) [PMID 28877994]; NCF1 (BioGRID/HPRD) [PMID 15618548]; NCKIPSD (BioGRID) [PMID 35271311]; NCL (IntAct) [PMID 28877994]; NDC80 (IntAct/BioGRID) [PMID 24981860]; NDE1 (IntAct/BioGRID) [PMID 28877994, 35271311]; NDN (IntAct/BioGRID) [PMID 32529326]; NDUFS2 (IntAct) [PMID 28877994]; NECAP1 (IntAct) [PMID 28877994]; NEDD9 (BioGRID) [PMID 24574519]; NEFM (BioGRID) [PMID 35271311]; NEXN (BioGRID) [PMID 35271311]; NHERF2 (IntAct) [PMID 28877994]; NHSL2 (IntAct/BioGRID) [PMID 32296183]; NIN (BioGRID) [PMID 28718761]; NONO (BioGRID) [PMID 22939629, 24981860]; NOP9 (IntAct/BioGRID) [PMID 26496610]; NPM1 (IntAct/BioGRID) [PMID 23402259, 28877994]; NSA2 (HPRD) [PMID 17318189].
CTTN interacts with NSF (IntAct) [PMID 28877994]; NSRP1 (BioGRID) [PMID 24981860]; NTRK1 (BioGRID) [PMID 25921289]; NUDC (IntAct) [PMID 28877994]; NUDCD2 (BioGRID) [PMID 32665550]; NUDT21 (BioGRID) [PMID 24981860]; NUFIP2 (IntAct/BioGRID) [PMID 24981860, 28877994]; NUMB (IntAct) [PMID 28877994]; NUPR1 (BioGRID) [PMID 32780723]; NUSAP1 (BioGRID) [PMID 24981860]; NWD1 (IntAct) [PMID 28877994]; NXF1 (BioGRID) [PMID 34133714]; OAS1 (IntAct) [PMID 28877994]; OAT (IntAct) [PMID 28877994]; OBSL1 (BioGRID) [PMID 24711643]; OCLN (IntAct) [PMID 28877994]; OCRL (IntAct) [PMID 28877994]; OGT (IntAct) [PMID 28877994]; OLA1 (IntAct) [PMID 28877994]; OSBPL8 (IntAct) [PMID 28877994]; OXCT1 (BioGRID) [PMID 22939629]; P4HB (IntAct) [PMID 28877994]; PA2G4 (IntAct) [PMID 28877994]; PABPC1 (IntAct) [PMID 28877994]; PACSIN2 (IntAct) [PMID 28877994].
CTTN interacts with PAICS (IntAct/BioGRID) [PMID 28877994, 35831314]; PAK1 (IntAct) [PMID 18344974]; PAK2 (IntAct) [PMID 18344974]; PALM (IntAct) [PMID 28877994]; PALM2AKAP2 (IntAct) [PMID 28877994]; PALM3 (IntAct) [PMID 28877994]; PALS1 (IntAct) [PMID 28877994]; PAN2 (BioGRID) [PMID 23398456]; PARP1 (BioGRID) [PMID 35271311]; PATL1 (IntAct) [PMID 28877994]; PAWR (IntAct) [PMID 28877994]; PAX7 (IntAct/BioGRID) [PMID 35140242]; PBXIP1 (IntAct) [PMID 28877994]; PCBP1 (IntAct/BioGRID) [PMID 28877994, 35102251]; PCBP2 (IntAct) [PMID 28877994]; PCDH7 (BioGRID) [PMID 36762613]; PCNA (IntAct) [PMID 28877994]; PCYT1A (IntAct) [PMID 28877994]; PDHA1 (IntAct/BioGRID) [PMID 28877994, 29128334]; PDIA6 (BioGRID) [PMID 24981860]; PDK2 (IntAct) [PMID 17707375]; PDLIM1 (IntAct) [PMID 28877994]; PDLIM2 (IntAct) [PMID 28877994]; PEAK1 (BioGRID) [PMID 35271311]; PGD (IntAct) [PMID 28877994].
CTTN interacts with PGK1 (IntAct) [PMID 28877994]; PHB2 (IntAct) [PMID 28877994]; PHGDH (IntAct) [PMID 28877994]; PHLPP1 (BioGRID) [PMID 33397691]; PICALM (IntAct) [PMID 28877994]; PIH1D1 (BioGRID) [PMID 28515276]; PIK3C2A (IntAct) [PMID 28877994]; PINK1 (BioGRID) [PMID 31300519]; PIP4K2A (BioGRID) [PMID 24981860]; PLAUR (BioGRID) [PMID 22939629]; PLBD1 (IntAct) [PMID 28877994]; PLEC (BioGRID) [PMID 35271311]; PLEKHA4 (BioGRID) [PMID 31091453]; PLEKHA7 (IntAct) [PMID 28877994]; PLEKHG3 (IntAct/BioGRID) [PMID 28877994, 35271311]; PLIN3 (IntAct) [PMID 28877994]; PLS1 (IntAct) [PMID 28877994]; PLS3 (IntAct) [PMID 28877994]; PML (BioGRID) [PMID 34795231]; PNN (IntAct) [PMID 28877994]; POLDIP2 (IntAct) [PMID 28877994]; PON2 (IntAct) [PMID 28877994]; POP1 (BioGRID) [PMID 24981860]; POTEE (IntAct) [PMID 28877994]; PPA1 (IntAct) [PMID 28877994].
CTTN interacts with PPIL4 (BioGRID) [PMID 24981860]; PPL (IntAct) [PMID 28877994]; PPME1 (IntAct) [PMID 28877994]; PPP1CA (IntAct) [PMID 28877994]; PPP1CB (IntAct/BioGRID) [PMID 26496610, 28877994]; PPP1R10 (BioGRID) [PMID 24981860]; PPP1R12A (IntAct/BioGRID) [PMID 28877994, 35271311]; PPP1R9A (BioGRID) [PMID 35271311]; PPP1R9B (IntAct/BioGRID) [PMID 28877994, 35271311]; PPP2CB (IntAct) [PMID 28877994]; PPP2R1A (IntAct) [PMID 28877994]; PRC1 (BioGRID) [PMID 35271311]; PREP (BioGRID) [PMID 35831314]; PRKACA (IntAct) [PMID 28877994]; PRKAG1 (IntAct) [PMID 28877994]; PRKN (BioGRID) [PMID 35256949, 35509820]; PRMT1 (IntAct/BioGRID) [PMID 28877994, 34728620]; PRMT5 (IntAct) [PMID 28877994]; PRNP (IntAct/BioGRID) [PMID 29791485]; PROCR (IntAct) [PMID 28877994]; PRP4K (BioGRID) [PMID 24981860]; PRPF38A (BioGRID) [PMID 24981860]; PRPF40A (BioGRID) [PMID 24981860]; PRPF6 (BioGRID) [PMID 34133714]; PRPSAP2 (IntAct) [PMID 28877994].
CTTN interacts with PRR5 (HPRD) [PMID 15064355]; PRSS8 (IntAct) [PMID 28877994]; PSMC5 (IntAct) [PMID 28877994]; PSMC6 (IntAct) [PMID 28877994]; PSMD11 (IntAct) [PMID 28877994]; PSMD13 (IntAct) [PMID 28877994]; PSMD6 (IntAct) [PMID 28877994]; PSMD7 (IntAct) [PMID 28877994]; PSPC1 (BioGRID) [PMID 24981860]; PTBP1 (IntAct/BioGRID) [PMID 28877994, 35831314]; PTK2 (BioGRID) [PMID 17893324, 35831314]; PTPN1 (IntAct) [PMID 18387954]; PURA (IntAct) [PMID 28877994]; PXN (BIND/IntAct/BioGRID) [PMID 15719014, 25241761, 35831314]; QARS1 (IntAct) [PMID 28877994]; QPRT (IntAct) [PMID 28877994]; RAB11A (BioGRID) [PMID 37232246]; RAB25 (BioGRID) [PMID 37232246]; RAD18 (BioGRID) [PMID 27377895]; RAD21 (BioGRID) [PMID 22145905]; RAE1 (IntAct) [PMID 28877994]; RAI14 (IntAct/BioGRID) [PMID 28877994, 35271311]; RALBP1 (IntAct) [PMID 28877994]; RALY (IntAct) [PMID 28877994]; RANBP2 (BioGRID) [PMID 35831314].
CTTN interacts with RARA (BioGRID) [PMID 23402259]; RARS1 (IntAct) [PMID 28877994]; RBBP5 (IntAct) [PMID 28877994]; RBM15 (BioGRID) [PMID 34133714]; RBM15B (BioGRID) [PMID 24981860]; RBM25 (BioGRID) [PMID 24981860]; RBM39 (BioGRID) [PMID 28302793]; RBM4 (IntAct) [PMID 28877994]; RCL1 (BioGRID) [PMID 24981860]; RCN1 (IntAct) [PMID 28877994]; RDX (IntAct/BioGRID) [PMID 22863883, 28877994, 35831314]; RECQL4 (BioGRID) [PMID 29229926]; REPS1 (IntAct) [PMID 28877994]; RFC4 (IntAct) [PMID 28877994]; RHBDD1 (BioGRID) [PMID 31177093]; RHBDF2 (BioGRID) [PMID 31177093]; RNF113A (BioGRID) [PMID 35819319]; RNF125 (BioGRID) [PMID 35710093]; RNF4 (BioGRID) [PMID 32521226]; RNH1 (IntAct) [PMID 28877994]; RP2 (IntAct) [PMID 28877994]; RPA1 (BioGRID) [PMID 24332808]; RPA2 (BioGRID) [PMID 24332808]; RPA3 (BioGRID) [PMID 24332808]; RPL23A (BioGRID) [PMID 34133714].
CTTN interacts with RPL37 (BioGRID) [PMID 34133714]; RPL4 (IntAct) [PMID 28877994]; RPL5 (IntAct) [PMID 28877994]; RPL6 (IntAct) [PMID 28877994]; RPL9 (IntAct/BioGRID) [PMID 32296183]; RPL9P7 (IntAct/BioGRID) [PMID 32296183]; RPL9P8 (IntAct/BioGRID) [PMID 32296183]; RPLP0 (IntAct) [PMID 28877994]; RPN1 (IntAct) [PMID 28877994]; RPRD1B (IntAct) [PMID 28877994]; RPS19 (BioGRID) [PMID 24981860]; RPS21 (BioGRID) [PMID 24981860]; RPS27A (BioGRID) [PMID 35271311]; RPS6KA1 (BioGRID) [PMID 33961781]; RPSA (IntAct/BioGRID) [PMID 24981860, 28877994]; RRBP1 (IntAct) [PMID 28877994]; RRM1 (BioGRID) [PMID 35831314]; RRP1B (BioGRID) [PMID 24981860]; RSPH1 (IntAct) [PMID 35914814]; RSPRY1 (IntAct) [PMID 28877994]; RTF2 (IntAct) [PMID 28877994]; SAFB (IntAct) [PMID 28877994]; SARS1 (BioGRID) [PMID 22863883]; SART1 (BioGRID) [PMID 24981860]; SART3 (BioGRID) [PMID 22939629].
CTTN interacts with SBF1 (BioGRID) [PMID 35271311]; SCARB2 (IntAct/BioGRID) [PMID 30833792]; SDC3 (BioGRID/HPRD) [PMID 9553134]; SDC4 (IntAct) [PMID 28877994]; SDHAF2 (BioGRID) [PMID 22939629]; SEC13 (IntAct) [PMID 28877994]; SEC23A (IntAct) [PMID 28877994]; SEC23B (IntAct) [PMID 28877994]; SEC24C (IntAct) [PMID 28877994]; SEH1L (IntAct) [PMID 28877994]; SEMA7A (IntAct) [PMID 28877994]; SEPHS1 (IntAct) [PMID 28877994]; SEPTIN2 (IntAct) [PMID 28877994]; SEPTIN7 (IntAct) [PMID 28877994]; SERPINB1 (IntAct) [PMID 28877994]; SERPINH1 (IntAct) [PMID 28877994]; SET (IntAct) [PMID 28877994]; SETD1A (IntAct) [PMID 28877994]; SF1 (IntAct/BioGRID) [PMID 28877994, 34133714]; SF3B2 (BioGRID) [PMID 24981860]; SF3B4 (BioGRID) [PMID 24981860, 34133714]; SFPQ (IntAct/BioGRID) [PMID 28877994, 34133714]; SGF29 (IntAct) [PMID 28877994]; SGTA (IntAct) [PMID 28877994]; SH2D4A (BioGRID) [PMID 33961781].
CTTN interacts with SH3BGRL (IntAct/BioGRID) [PMID 31980649]; SH3BP2 (IntAct/BioGRID) [PMID 32296183]; SH3GL1 (IntAct) [PMID 28877994]; SH3KBP1 (IntAct) [PMID 28877994]; SH3PXD2A (BioGRID) [PMID 12672817]; SHANK2 (BioGRID/HPRD) [PMID 9742101]; SHANK3 (IntAct/BioGRID) [PMID 21653829]; SHC1 (BioGRID) [PMID 35271311]; SHKBP1 (IntAct) [PMID 28877994]; SHMT1 (BioGRID) [PMID 22863883]; SHMT2 (BioGRID) [PMID 22863883]; SIK2 (BioGRID) [PMID 33947818]; SIPA1L3 (IntAct) [PMID 28877994]; SIRT1 (BioGRID) [PMID 18850005]; SIRT6 (BioGRID) [PMID 34244565]; SLBP (IntAct) [PMID 28877994]; SLC2A1 (IntAct) [PMID 28877994]; SLC2A3 (IntAct) [PMID 28877994]; SLC3A2 (IntAct) [PMID 28877994]; SLX4 (IntAct) [PMID 19596235]; SMARCA4 (BioGRID) [PMID 35271311]; SMN1 (IntAct) [PMID 28877994]; SMN2 (IntAct) [PMID 28877994]; SMPDL3B (IntAct) [PMID 28877994]; SMTN (IntAct) [PMID 28877994].
CTTN interacts with SMURF1 (BioGRID) [PMID 20804422]; SNCA (BioGRID) [PMID 36634849]; SNIP1 (BioGRID) [PMID 24981860]; SNRNP70 (IntAct) [PMID 28877994]; SNW1 (IntAct/BioGRID) [PMID 20467437, 28877994, 34133714, 35831314]; SNX1 (BioGRID) [PMID 22863883]; SNX2 (BioGRID) [PMID 22863883]; SNX9 (IntAct) [PMID 28877994]; SORBS1 (IntAct) [PMID 28877994]; SORBS2 (IntAct) [PMID 28877994]; SORBS3 (IntAct) [PMID 28877994]; SORD (IntAct) [PMID 28877994]; SOX2 (BioGRID) [PMID 21280222]; SPECC1 (IntAct/BioGRID) [PMID 28877994, 35271311]; SPECC1L (IntAct/BioGRID) [PMID 28877994, 35271311]; SPINT1 (IntAct) [PMID 28877994]; SPRR2A (IntAct/BioGRID) [PMID 18155796]; SPTAN1 (IntAct/BioGRID) [PMID 28877994, 35271311]; SPTBN1 (IntAct/BioGRID) [PMID 28877994, 35271311]; SQSTM1 (IntAct) [PMID 28877994]; SRC (IntAct/BioGRID/HPRD) [PMID 9748248, 28877994, 31420536]; SRRM2 (IntAct) [PMID 28877994]; SRRT (IntAct) [PMID 28877994]; SSB (IntAct/BioGRID) [PMID 22863883, 28877994]; SSR1 (IntAct) [PMID 28877994].
CTTN interacts with STARD10 (IntAct) [PMID 28877994]; STAT1 (BioGRID) [PMID 22863883]; STAU1 (BioGRID) [PMID 36232890]; STK26 (BioGRID) [PMID 35271311]; STK38L (IntAct) [PMID 30108113]; STOML2 (IntAct) [PMID 28877994]; STON2 (IntAct) [PMID 28877994]; STRAP (IntAct) [PMID 28877994]; STRIP1 (BioGRID) [PMID 35271311]; STRN (BioGRID) [PMID 35271311]; STRN3 (BioGRID) [PMID 35271311]; STRN4 (BioGRID) [PMID 35271311]; STUB1 (IntAct) [PMID 28877994]; STX3 (IntAct) [PMID 28877994]; SUCLG2 (BioGRID) [PMID 22939629]; SUGP1 (IntAct) [PMID 28877994]; SUGT1 (IntAct) [PMID 28877994]; SUMO1 (BioGRID) [PMID 35831314]; SYK (IntAct/BioGRID/HPRD) [PMID 8636079, 25241761]; SYNCRIP (IntAct/BioGRID) [PMID 26496610, 28877994]; SYNJ1 (IntAct) [PMID 28877994]; SYNPO (IntAct/BioGRID) [PMID 26496610, 28877994]; TACO1 (BioGRID) [PMID 24981860]; TAF2 (BioGRID) [PMID 24981860]; TALDO1 (IntAct) [PMID 28877994].
CTTN interacts with TARDBP (IntAct) [PMID 28877994]; TBC1D2 (IntAct) [PMID 28877994]; TBC1D4 (IntAct) [PMID 28877994]; TBL1XR1 (IntAct) [PMID 28877994]; TBL2 (IntAct) [PMID 28877994]; TCEA1 (IntAct) [PMID 28877994]; TCOF1 (IntAct) [PMID 28877994]; TEAD1 (BioGRID) [PMID 35271311]; TES (BioGRID) [PMID 28378594]; TFG (IntAct) [PMID 28877994]; TFRC (IntAct) [PMID 28877994]; THG1L (IntAct) [PMID 28877994]; THOC6 (IntAct) [PMID 28877994]; THY1 (BioGRID) [PMID 22939629]; TIMM50 (IntAct) [PMID 28877994]; TINF2 (IntAct/BioGRID) [PMID 21044950]; TIPARP (BioGRID) [PMID 35439318]; TJP1 (IntAct/BioGRID/HPRD) [PMID 9792678, 28877994, 35271311]; TJP2 (IntAct) [PMID 28877994]; TJP3 (IntAct) [PMID 28877994]; TMA16 (BioGRID) [PMID 24981860]; TMEM43 (IntAct) [PMID 28877994]; TMOD1 (IntAct) [PMID 28877994]; TMOD3 (IntAct) [PMID 28877994]; TMPO (IntAct) [PMID 28877994].
CTTN interacts with TNIP2 (BioGRID) [PMID 27609421]; TNK2 (BioGRID) [PMID 22952966]; TNKS1BP1 (IntAct) [PMID 28877994]; TNRC6A (IntAct) [PMID 28877994]; TNRC6B (IntAct) [PMID 28877994]; TOM1 (IntAct) [PMID 28877994]; TOMM40 (IntAct) [PMID 28877994]; TOP1 (BioGRID) [PMID 24981860]; TOX4 (BioGRID) [PMID 24981860]; TPM1 (IntAct) [PMID 28877994]; TRIM15 (BioGRID) [PMID 25450970]; TRIM28 (IntAct) [PMID 28877994]; TRIM31 (BioGRID) [PMID 34650049]; TRIM67 (BioGRID) [PMID 36215168]; TRIOBP (IntAct) [PMID 28877994]; TUBA1B (IntAct) [PMID 28877994]; TUFM (IntAct) [PMID 28877994]; TULP3 (BioGRID) [PMID 35271311]; TWF1 (IntAct/BioGRID) [PMID 28877994, 35271311]; TWF2 (IntAct) [PMID 28877994]; TXNIP (BioGRID) [PMID 27437069]; UACA (IntAct) [PMID 28877994]; UBB (IntAct) [PMID 28877994]; UBE2M (BioGRID) [PMID 28581483]; UBL4A (BioGRID) [PMID 22939629].
CTTN interacts with UBN2 (BioGRID) [PMID 35271311]; UBXN1 (IntAct) [PMID 28877994]; UCHL1 (BioGRID) [PMID 32120844]; UGDH (BioGRID) [PMID 22863883]; UNC45A (IntAct) [PMID 28877994]; USO1 (BioGRID) [PMID 26344197]; USP5 (IntAct) [PMID 28877994]; USP7 (IntAct/BioGRID) [PMID 28877994, 36243803]; VCL (IntAct) [PMID 28877994]; VCP (IntAct) [PMID 28877994]; VIL1 (IntAct) [PMID 28877994]; VIM (BioGRID) [PMID 35271311]; VMP1 (IntAct/BioGRID) [PMID 30833792]; VPS26A (IntAct) [PMID 28877994]; VPS37B (IntAct) [PMID 28877994]; VTA1 (IntAct/BioGRID) [PMID 22863883, 28877994]; WAS (IntAct) [PMID 15169891]; WASF2 (IntAct) [PMID 26490115]; WASHC1 (IntAct) [PMID 24344185]; WASL (IntAct/BioGRID/HPRD) [PMID 11830518, 12672817, 18344974]; WDR1 (IntAct/BioGRID) [PMID 28877994, 35271311]; WDR18 (IntAct) [PMID 28877994]; WDR5 (IntAct) [PMID 28877994]; WDR77 (IntAct) [PMID 28877994]; WDR82 (IntAct/BioGRID) [PMID 24981860, 28877994].
CTTN interacts with WIPF1 (IntAct/BioGRID/HPRD) [PMID 12620186]; WWP2 (BioGRID) [PMID 31048545]; XRCC1 (IntAct) [PMID 28877994]; XRCC5 (IntAct) [PMID 28877994]; XRCC6 (IntAct) [PMID 28877994]; XRN1 (IntAct) [PMID 28877994]; XRN2 (IntAct) [PMID 28877994]; YAP1 (IntAct) [PMID 28877994]; YBX1 (IntAct) [PMID 28877994]; YES1 (IntAct/BioGRID) [PMID 16631103, 28877994]; YTHDF1 (BioGRID) [PMID 34133714]; YTHDF3 (BioGRID) [PMID 34133714]; YWHAB (IntAct) [PMID 20363754]; YWHAE (IntAct) [PMID 28877994]; YY1 (BioGRID) [PMID 24981860]; ZBED1 (IntAct) [PMID 28877994]; ZBTB18 (IntAct) [PMID 35800763]; ZCCHC3 (IntAct) [PMID 28877994]; ZFP36L1 (BIND) [PMID 15064355]; ZNF703 (IntAct) [PMID 28877994]; ZRANB1 (BioGRID) [PMID 35944360].
CTTN is in a complex with ABL1 (CORUM) [PMID 20861316]; AKT1 (CORUM) [PMID 15339924]; ASAP1 (CORUM) [PMID 15719014]; FER (CORUM) [PMID 19339212]; GNA13 (CORUM) [PMID 15339924]; HAX1 (CORUM) [PMID 15339924]; HIP1R (CORUM) [PMID 17318189]; MYLK (CORUM) [PMID 20861316]; PTK2 (CORUM) [PMID 19339212]; PXN (CORUM) [PMID 15719014].